# GLYCOPROTEIN

Organism: Homo sapiens
Source: DSigDB
Evidence: text mining of abstracts

Genes named with it (189):
- FUT4: PMID 20178377, 20447077, 23937592, 23986452, 20428816, 20455280
- CCR5: PMID 22830600, 22470838, 22933279, 20147398, 21637819, 23692808
- CEACAM1 (CEA cell adhesion molecule 1): PMID 22092845, 22092845, 19487071, 20132533, 20406467, 20406467
- IL10: PMID 23878317, 21332604, 21104861, 22057973, 22057973, 23631257
- FEZF1: PMID 20169558, 21124746, 21809823, 21752569, 19951750, 20540529
- WDTC1: PMID 20156305, 24286193, 20147617, 21878077, 22682335, 23311679
- OCLN: PMID 23621017, 20822789, 20617177, 22897233, 20844048, 20844048
- CLEC2B: PMID 23572154, 20482880, 22884313, 23809136, 23921514, 25027852
- HNF1B: PMID 21976968, 22238279, 20696791, 22146999, 22226559, 22369540
- ICAM1: PMID 19954409, 24795464, 21245982, 22496445, 21951807, 21951807
- F3: PMID 21622222, 22496646, 21317243, 22369894, 21907640, 21384227
- CP: PMID 22467439, 22461619, 23070428, 24780727, 24498956, 22896034
- NLK: PMID 22881339, 21029246, 22505336, 20523973, 22375793, 19919534
- RNASEH2A: PMID 24831812, 21585340, 23226410, 20423995, 22394497, 22159078
- GYPE (glycophorin E (MNS blood group)): PMID 21383159, 21383159, 23864712, 23615906, 24415556, 24415556
- EDEM1: PMID 22461906, 25092655, 22905195, 20065073, 20065073, 21329881
- GP6: PMID 24721828, 22525010, 20052599, 20482312, 22901552, 22901552
- MUC16: PMID 23111756, 20845993, 23127404, 21498425, 24575722, 20223235
- TM9SF1: PMID 22385277, 21054904, 20739526, 23926900, 21535018, 22079135
- CD81: PMID 21697343, 20668082, 21768113, 22074322, 21084495, 24771613
- GCK: PMID 23061682, 21975078, 23580471, 20556365, 21141837, 21728178
- DAG1: PMID 24101494, 20071570, 20816176, 23836526, 24792180, 21477292
- SLC25A22: PMID 20171247, 22085620, 23030500, 20878207, 20878207, 21415212
- GRN: PMID 24549892, 22238279, 22945272, 21123963, 22088468, 23136129
- CDCA7L: PMID 23580620, 22457519, 21603161, 21603161, 21323421, 21323421
- AWAT2: PMID 21622108, 22265965, 23885339, 20236620, 20236620, 23924043
- DIANPH: PMID 24455745, 21137083, 20727867, 22718188, 22343787, 22343787
- ETFB: PMID 23509794, 22383445, 20234901, 20667031, 20578261, 20578261
- HADHA: PMID 21912250, 21372130, 20873803, 21431538, 22285770, 20657665
- CD53: PMID 20734717, 19940061, 22138243, 23804762, 21968569, 21390255
- PRG4: PMID 22009294, 21352380, 20886657, 23174700, 20191580, 23756439
- SERPINA1: PMID 20198659, 21459797, 21459797, 23292873, 23292873, 24027776
- IFNG: PMID 20164419, 20692221, 22695180, 22524620, 23328867, 24849390
- IL2: PMID 21956609, 21053905, 20644342, 24429070, 24140968, 19864503
- MCL1: PMID 22203987, 24136651, 23357408, 21414427, 22036808, 22990590
- LGALS2: PMID 21389615, 20209510, 21070836, 21372130, 21372130, 20705359
- PLG: PMID 21750047, 23775548, 23642654, 22451663, 22451663, 22537156
- SDC1: PMID 25020595, 19597846, 19597846, 23263633, 24554698, 23099062
- TRAF3: PMID 22681851, 23084626, 21068242, 21228126, 22079983, 22876187
- HFE: PMID 20615037, 23140841, 22659384, 23564794, 20876654, 20876654
- ABCA1: PMID 20552728, 22710358, 20553123, 19952866, 20060003, 20442402
- CANX: PMID 22314232, 21652723, 24045023, 21383159, 21813736, 21172390
- USO1: PMID 24721789, 21372161, 24337294, 23580477, 23226473, 21068387
- PLCB4: PMID 21172390, 21837552, 21837552, 24100026, 21842374, 23329479
- IL4: PMID 21710488, 20026118, 20180849, 21944563, 23268287, 23748790
- ITGA2: PMID 20147400, 22114104, 20403098, 23809136, 21314637, 20501851
- ATP1B1: PMID 21289025, 22074601, 22253360, 22253360, 24312790, 21446055
- CD7: PMID 20151865, 22175904, 23231731, 20166740, 21499851, 20721622
- ZP2: PMID 21778679, 21266067, 22472438, 21689136, 21334611, 23603245
- STC1: PMID 20035757, 20035757, 21042649, 21042649, 21419174, 21419174
- CYCS: PMID 21567405, 21043132, 21042904, 20735720, 23922785, 22013052
- MMP9: PMID 20087345, 21577212, 22498258, 24332981, 23936678, 23799978
- PCNA: PMID 21851867, 21560315, 21560315, 23052842, 21314285, 23060247
- HP: PMID 23174131, 20146545, 23805519, 22677411, 22226682, 23060558
- DDR2: PMID 20674611, 19893987, 22273511, 20600486, 24957726, 24590411
- CEACAM3: PMID 22986141, 23070997, 20839810, 24858421, 23867109, 20132533
- MTR: PMID 21172390, 23396342, 23435240, 23618467, 24388990, 19675581
- INS: PMID 21357263, 22587706, 22700933, 23335510, 21383159, 22947772
- ZP1: PMID 21778679, 21778679, 21689136, 20977667, 22842159, 22842159
- BEST1: PMID 21224224, 23627754, 23836526, 21673914, 24792180, 20507823
- AURKB (aurora kinase B): PMID 21975078, 22246677, 22880404, 20186612, 24965448, 23099556
- CD44: PMID 22722744, 22017973, 21258793, 22545002, 22072879, 20339257
- CSPG4: PMID 22908220, 20653565, 24416425, 20235609, 19838720, 20094900
- GNE: PMID 21585315, 20443635, 22902480, 21584309, 23888778, 23888778
- ST3GAL4: PMID 24970085, 23199710, 20379804, 23252400, 21447973, 23160308
- SOD1: PMID 24973708, 21750047, 21316751, 20826337, 21208290, 21208290
- MPO (myeloperoxidase): PMID 20556950, 21180247, 22908633, 21087963, 24214852, 19230634
- LDHA: PMID 23702080, 20564116, 23482462, 20497188, 23370594, 23702390
- STAT3: PMID 21375496, 22846721, 23306157, 19853309, 21953450, 23253440
- GP2: PMID 23748975, 22525010, 22102923, 24333483, 23430712, 20363247
- REEP5: PMID 24280506, 20097540, 20459800, 20671973, 20367116, 20367116
- BCL2: PMID 21527247, 21725820, 22537845, 21560315, 21834714, 22721979
- CDH2: PMID 24339193, 24101494, 19790246, 21239043, 22331710, 21639893
- MMP2: PMID 21318445, 21762534, 23342486, 20407016, 23357422, 23936678
- HBB: PMID 22081433, 23828972, 22226682, 22914812, 23555085, 23687936
- TSC1: PMID 23374390, 24685145, 22321149, 23370271, 25078979, 21937258
- SPARC (secreted protein acidic and cysteine rich): PMID 24675529, 22983492, 24038053, 19958839, 22879971, 21384171
- SNAI1: PMID 21865704, 20399104, 21732554, 21805863, 20923142, 21361876
- CD40LG: PMID 21406139, 23755018, 24685381, 21820815, 24222276, 24222276
- CYGB: PMID 23876650, 24020059, 21067460, 21823901, 22035341, 24620000
- RHO: PMID 23028443, 23117695, 21226415, 24610964, 24258025, 20238000
- TRAPPC9: PMID 20550136, 22736354, 22959304, 21675055, 22381892, 22829536
- PLA2G7: PMID 22163214, 21492744, 22708604, 23352928, 23665418, 21739613
- CXXC1: PMID 22718644, 21718227, 20135947, 21318445, 21742364, 21972612
- SLC25A20 (solute carrier family 25 member 20): PMID 20507823, 20152852, 22106898, 21044183, 22902507, 21684311
- TNF: PMID 20097166, 21880772, 22584131, 24957713, 23498957, 20660192
- TACR2: PMID 24050097, 22470838, 22491465, 22057089, 23185486, 23841715
- CASP3: PMID 21567405, 20232110, 22074924, 21725820, 22537845, 23099883
- ESR1: PMID 22546564, 22773931, 22253831, 23304155, 21086553, 20346108
- SELL: PMID 21561634, 19954409, 23299028, 24597896, 20001233, 20469932
- ATP8A2: PMID 23152843, 20619293, 21625253, 20205710, 21337325, 19923218
- SLC25A16: PMID 23061682, 20858555, 22445308, 23392770, 20592348, 21395336
- IL6: PMID 21585315, 24642648, 24642648, 21062127, 24957713, 21498425
- CD55: PMID 21573183, 21640172, 22715303, 21106852, 19889766, 21070234
- CSF2: PMID 20355336, 20495576, 21092289, 21553496, 21553496, 21670919
- OPTN: PMID 24704587, 21055389, 21544837, 25030168, 23177926, 21625253
- BSG: PMID 23743354, 24739808, 20406987, 21448785, 21762534, 21687950
- TLR4: PMID 21925176, 21632720, 23458922, 20595044, 21253014, 24346141
- POLD3: PMID 23515944, 20219926, 22049090, 21982818, 19900582, 22798055
- POMC: PMID 20449504, 20447683, 22722940, 22930537, 21624661, 21624661
- PPARG (peroxisome proliferator activated receptor gamma): PMID 23755018, 20885856, 22894137, 23275141, 19438902, 19438902
- EGF: PMID 21640172, 20599993, 24122204, 23264024, 23262193, 20816394
- ATR: PMID 23966294, 19932972, 24838142, 24838142, 24588779, 22117761
- CYP2C8: PMID 22149497, 24566733, 23527529, 23527529, 21187122, 21187122
- P3H3: PMID 20881353, 23774926, 24425288, 22911455, 22281333, 20711474
- CDT1: PMID 21625253, 20444430, 23096696, 23563132, 24066798, 20504109
- FABP6: PMID 20490335, 20147400, 19951312, 22329762, 21526886, 22211425
- ACKR5: PMID 22479365, 23389456, 22615566, 22498258, 21866546, 23416968
- HSD17B1 (hydroxysteroid 17-beta dehydrogenase 1): PMID 20213552, 22445308, 23509298, 23509298, 22906416, 24271022
- TENM1: PMID 23292873, 23245688, 23028443, 22114104, 19763701, 24551279
- THBS1: PMID 22319140, 23094049, 23094049, 21474793, 24371140, 23152824
- CD209: PMID 22179950, 21767814, 25030450, 21986992, 19833723, 23966408
- ERBB2: PMID 22222003, 21897057, 22438544, 21567198, 21209885, 24284176
- SART3: PMID 22530681, 23400564, 22849352, 20525992, 23389629, 23389629
- VWF: PMID 22460035, 20409490, 20602356, 20226385, 20169558, 22120183
- CD177: PMID 21038861, 22690867, 23742258, 21454567, 23621114, 23664487
- SAG: PMID 22112028, 22112028, 20171896, 22051378, 22051378, 23331418
- MMEL1: PMID 20608786, 20717123, 22914812, 22801714, 19735664, 24196591
- DMP1: PMID 24106181, 24106181, 24280506, 20097540, 20097540, 21717095
- VHLL: PMID 21991361, 20181713, 21900424, 24971324, 24335294, 23577234
- OVGP1: PMID 20584881, 21406139, 20810007, 23279473, 23874867, 22015153
- CALCR: PMID 20934456, 21652723, 21383159, 21172390, 22073243, 23864712
- NELFCD: PMID 20529847, 23340445, 22149096, 22835427, 21911603, 22386990
- TBCC: PMID 19913267, 21640172, 23523765, 22238236, 20592095, 20625558
- IL6R: PMID 21585356, 23297399, 22790687, 21173340, 21173340, 23782174
- ERVW-1: PMID 21147916, 23908491, 20225035, 21258789, 23623639, 23435236
- POLD4: PMID 23269906, 20347004, 20060003, 20423995, 21227941, 21707777
- F9: PMID 21406139, 20810007, 24063193, 20515787, 23876650, 22826017
- ROCK1: PMID 20137781, 20351703, 22868230, 20347004, 19513754, 19513754
- IL27: PMID 21841134, 22088320, 22189341, 22039505, 23675974, 24945624
- MFGE8: PMID 22269288, 24958900, 24122204, 23972256, 23262193, 23324439
- POMGNT2: PMID 20601508, 22342719, 23765667, 24010833, 21674337, 23844892
- HPX: PMID 19434513, 23765987, 20104905, 20884052, 22639859, 22239659
- NRG1 (neuregulin 1): PMID 20639474, 23578334, 19961239, 20334378, 20071662, 22606020
- CD8A: PMID 20538950, 23933420, 22695180, 21645500, 21963088, 22149096
- MAPK3: PMID 20538601, 21252202, 22956423, 25056700, 22909062, 21577212
- PTPRC: PMID 22114560, 21068242, 19961239, 22386990, 20459837, 19920154
- GP5 (glycoprotein V platelet): PMID 22525010, 21411530, 23583895, 23430712, 22258262, 19939927
- IL1B: PMID 19800998, 19800998, 20303074, 20142768, 20203208, 24278583
- MUC6: PMID 20492430, 23643621, 24303806, 21193402, 21851820, 23573304
- EPHB2: PMID 22203987, 20332198, 24252313, 22237208, 22977256, 21498672
- SOST: PMID 22887736, 21809466, 20043874, 24477413, 24477413, 23820854
- AFP: PMID 24345219, 21385063, 24918258, 20939237, 24410890, 22425980
- KRT6B: PMID 20599725, 22559004, 22769594, 23526252, 21829192, 23652315
- RPL22: PMID 24280279, 20471426, 23665667, 23562537, 19807729, 23175369
- APP: PMID 22885294, 22102923, 21531800, 22675290, 21648462, 23204472
- TAF8 (TATA-box binding protein associated factor 8): PMID 20453218, 22862856, 23688076, 20817899, 22405721, 23100362
- LCN2 (lipocalin 2): PMID 22813613, 23493520, 23493520, 21874256, 21874256, 23403617
- EGFR: PMID 22171635, 23932718, 23028311, 20447077, 21370008, 23070115
- CD4: PMID 21592981, 23284757, 22830600, 24708808, 20185346, 20718047
- REG3A: PMID 22849671, 23929656, 23858478, 20941753, 23698773, 22325190
- VEGFA: PMID 22162335, 24737201, 22554565, 20458489, 20885856, 22754163
- ALB (albumin): PMID 21553496, 22467439, 20726593, 20405841, 23503441, 20599305
- EMCN: PMID 20305285, 22177215, 23489180, 24768688, 21872565, 24103525
- DPP4: PMID 19501934, 19501934, 23835475, 23835475, 24778414, 24778414
- PRSS3: PMID 23724682, 22350939, 25097464, 20662780, 20886165, 23638883
- HAVCR1: PMID 22981927, 24334090, 22664352, 21536871, 22470835, 23592267
- IRF6: PMID 22028943, 21055439, 22634254, 20963624, 21627087, 21791419
- TNC: PMID 24101721, 21692981, 21692981, 21968644, 21968644, 22634605
- FUZ (fuzzy planar cell polarity protein): PMID 21149698, 20090359, 24367260, 21458493, 22982541, 20655790
- BTF3P11: PMID 20230427, 22172725, 23547804, 22902986, 20727867, 24349960
- FBN1: PMID 20676737, 23264024, 23264024, 23649688, 20351703, 20351703
- GFAP: PMID 23410787, 22147523, 23631257, 21953623, 20707873, 23227933
- GTPBP1: PMID 22102923, 21667336, 21900424, 24624315, 20363247, 22369502
- ITIH4: PMID 20016882, 20080564, 22830600, 23838839, 21377881, 20421997
- LTF: PMID 24709463, 21077435, 21647803, 20157763, 20195886, 22184648
- EFEMP2 (EGF-like fibulin extracellular matrix protein 2): PMID 21599979, 21288816, 24737201, 24010358, 22180205, 24388990
- UBE2B (ubiquitin conjugating enzyme E2 B): PMID 21124457, 23002557, 20826757, 22639081, 23637481, 20858233
- NCAPG: PMID 24215487, 21849437, 20057080, 20863544, 20925204, 22647694
- P4HB: PMID 23614004, 21700223, 21700223, 21094034, 20079872, 22207737
- FN1: PMID 24510785, 24101721, 23061682, 21633653, 21633653, 22265965
- TLR2: PMID 21880772, 22496225, 24346141, 21799828, 21619680, 23589304
- ADAMTS13: PMID 19897584, 20605782, 21715306, 21937160, 24319194, 22357761
- ZP3: PMID 21406139, 21778679, 21266067, 21689136, 21715714, 21715714
- BRD2 (bromodomain containing 2): PMID 21657991, 20403589, 21346063, 23994017, 22537057, 22802634
- COTL1: PMID 23231731, 23164684, 21738467, 21700631, 22978827, 23101681
- PRDX2: PMID 24684244, 19904501, 22842913, 21980555, 21511010, 21458534
- PI3 (peptidase inhibitor 3): PMID 20586410, 22259136, 22949263, 21171114, 22240037, 22993039
- SLC7A1: PMID 20096391, 22312361, 24794215, 21419174, 24006804, 23438228
- MUC5AC: PMID 23084626, 22793500, 23205150, 24008039, 20492430, 20492430
- TRPM2: PMID 22025968, 22238279, 23416242, 22617144, 21218342, 21527247
- PHETA1: PMID 20844031, 21319786, 24164900, 23915965, 24259486, 20415418
- CXCL12: PMID 20929726, 21470957, 23223293, 21902586, 21902586, 20376365
- TP53: PMID 22242699, 20515556, 22412054, 23370271, 22542805, 20601078
- IFNA1: PMID 20844031, 24188446, 21732013, 23869549, 23184955, 24352448
- PNPLA2: PMID 22675247, 20166889, 22690122, 20229034, 22792709, 22649652
- VTN: PMID 24924394, 21940909, 19899825, 20302971, 20302971, 21573223
- HPD: PMID 22915812, 23884588, 23283947, 24467287, 24278018, 24672047
- TYRP1: PMID 23082826, 24433675, 20801125, 23390860, 21324755, 23522962
